Organism: Mus musculus
Source: Gene Ontology annotations
Aspect: cellular component
Evidence codes: IBA biological aspect of ancestor; IDA direct assay; IEA electronic annotation; ISO sequence orthology; ISS sequence or structural similarity

Genes annotated directly (4):
- C9orf72 (C9orf72, member of C9orf72-SMCR8 complex): located in, ISS; IEA; ISO
- Cntnap2 (contactin associated protein-like 2): located in, IEA
- Dlg1 (discs large MAGUK scaffold protein 1): located in, IEA
- Trim46 (tripartite motif-containing 46): is active in, IBA | located in, IDA (part of sensory neuron of dorsal root ganglion; part of CA1 field of hippocampus) PMID:28426968; ISO; IEA

Genes annotated directly: located in, ISO (4):
- Apbb1 (amyloid beta precursor protein binding family B member 1)
- App (amyloid beta precursor protein)
- Mapt (microtubule-associated protein tau)
- Tiam1 (T cell lymphoma invasion and metastasis 1)

Further genes annotated to more specific terms (89):
Adam22, Crh, Trpm7, Nfasc, Iqschfp, Ermn, Mgll, Mbp, Sptbn4, Kif13b, Camk2d, Kcnk4, Cnga3, Cntnap1, Cck, Tnfrsf1b, Robo2, Cdh1, Crhbp, Scn9a, Scn2b, Sptan1, Ank3, Gabbr1, Hapln2,
Kcnc3, Robo1, Dag1, Mag, Cntn2, Ucn3, Cldn5, Map2, Nrcam, Dagla, Kcnk2, Kcnab2, Gjc2, Scn1a, Dbh, Scn8a, Mapk8ip3, Tubb4a, Bin1, Dnm1, Kcnc2, Thy1, Nav1, Atp1a3, Kcna1,
Clcn2, Sptbn1, Cadm1, Map1b, Scn1b, Slc1a2, Kcna2, Prickle2, Kcnab1, Sirt2, Kcnc1, Lgi1, Pnmt, Lrrc7, Kcnj11, Adora2a, Adora1, Myo1d, Scn2a, Slitrk1, Ank1, Bcan, Ncmap, Ucn, Kcna4,
Cd40, Dlg4, Spock1, Crhr2, Kcnh1, Chrna7, Pard3, Lgi3, Dlg2, Map1a, Kcnq2, Myoc, Kcnq3, Epb41l3

GO term: main axon
The main axonal trunk, as opposed to the collaterals; i.e., excluding collaterals, terminal, spines, or dendrites.
Identifier: GO:0044304
Synonyms: axon trunk
Parent terms: is a cellular anatomical structure; part of axon
Child terms with annotated genes: axolemma (21); node of Ranvier (24); internode region of axon (4); paranode region of axon (17); axon initial segment (32); varicosity (17); juxtaparanode region of axon (12)
